Organism: Aspergillus nidulans FGSC A4
Source: Gene Ontology annotations
Aspect: biological process
Evidence codes: IBA biological aspect of ancestor; IEA electronic annotation

Genes annotated directly (2):
- ANIA_06067: involved in, IBA; IEA
- tif32: involved in, IBA; IEA

Genes annotated directly: involved in, IEA (12):
AN1270 AN3055 AN4259 AN5954 AN7540 ANIA_10182 hcr1 int6 nip1 prt1 tif34 tif35

GO term: formation of cytoplasmic translation initiation complex
Joining of the large ribosomal subunit with the translation preinitiation complex, with release of IF2/eIF2 and IF3/eIF3 or IF5B/eIF5B. This leaves the functional ribosome at the AUG, with the methionyl/formyl-methionyl-tRNA positioned at the P site.
Identifier: GO:0001732
Synonyms: cytoplasmic translation initiation complex assembly
Parent terms: is a protein-RNA complex assembly; part of cytoplasmic translational initiation
